Organism: Danio rerio
Source: Alliance of Genome Resources disease annotations
Evidence codes: IEA electronic annotation

Associated genes (1):
- psph (phosphoserine phosphatase): implicated via orthology, IEA based on PSPH (Hsa)

Disease: PSPH deficiency
A serine deficiency that has material basis in deficiency of phosphoserine phosphatase impeding the synthesis of L-serine.
Identifier: DOID:0050724
Synonyms: DEFICIENCY OF PHOSPHOSERINE PHOSPHATASE; phosphoserine phosphatase deficiency; PSPHD; PSPH-RELATED CONDITION
Parent terms: is a serine deficiency; is a Growth Disorders; is a Psychomotor Disorders
